Organism: Mus musculus
Source: miEAA, GO Annotations indirect mature

microRNAs (8):
- mmu-miR-208b-3p
- mmu-miR-5101
- mmu-miR-499-5p
- mmu-miR-190a-5p
- mmu-miR-495-3p
- mmu-miR-136-5p
- mmu-miR-1192
- mmu-miR-208a-3p

microRNA set: growth (GO:0040007)
